proprotein convertase 1/3 deficiency
Homo sapiens, Rat Genome Database disease ontology annotations

A syndrome characterized by severe childhood obesity, hypoadrenalism, hypogonadism, reactive hypoglycaemia, and elevated circulating levels of certain prohormones that has material basis in homozygous or compound heterozygous mutation in the PCSK1 gene on chromosome 5q15.

Identifier: DOID:0111698
Synonyms: obesity and endocrinopathy due to impaired processing of prohormones; obesity due to prohormone convertase I deficiency; obesity with impaired prohormone processing; PCI deficiency; PCSK1-RELATED CONDITION
Parent terms: is a autosomal dominant disease; is a autosomal recessive disease; is a syndrome; is a endocrine system disease; is a obesity
Evidence codes: EXP inferred from experiment; IAGP association of genotype and phenotype

Genes annotated directly (1):
- PCSK1 (proprotein convertase subtilisin/kexin type 1): EXP from CTD | susceptibility, IAGP from OMIM
